# negative regulation of wound healing

Organism: Homo sapiens
Source: miEAA, miRPathDB GO Biological process mature

microRNAs (19):
hsa-miR-125a-5p hsa-miR-132-3p hsa-miR-143-3p hsa-miR-148a-3p hsa-miR-152-3p hsa-miR-155-5p hsa-miR-16-5p hsa-miR-195-5p hsa-miR-199a-5p hsa-miR-200a-3p hsa-miR-203a-5p hsa-miR-204-5p hsa-miR-29a-3p hsa-miR-29b-3p hsa-miR-29c-3p hsa-miR-410-3p hsa-miR-4791 hsa-miR-494-3p hsa-miR-6074
